Organism: Mus musculus
Source: miEAA, miRWalk GO mature

microRNAs (103):
mmu-miR-146a-5p, mmu-miR-122-5p, mmu-miR-30b-5p, mmu-miR-16-5p, mmu-miR-196a-5p, mmu-miR-17-5p, mmu-miR-101b-3p, mmu-miR-338-3p, mmu-miR-141-3p, mmu-miR-150-5p, mmu-miR-106b-5p, mmu-miR-29b-3p, mmu-miR-483-3p, mmu-miR-1a-3p, mmu-miR-21a-5p, mmu-miR-297a-5p, mmu-miR-145a-5p, mmu-miR-137-3p, mmu-miR-34b-5p, mmu-miR-425-5p, mmu-miR-200b-3p, mmu-miR-149-5p, mmu-miR-19a-3p, mmu-miR-195a-5p, mmu-miR-451a,
mmu-miR-148a-3p, mmu-miR-153-3p, mmu-miR-211-5p, mmu-miR-340-5p, mmu-miR-26b-5p, mmu-miR-204-5p, mmu-miR-125b-5p, mmu-miR-124-3p, mmu-miR-30d-5p, mmu-miR-181a-5p, mmu-miR-455-3p, mmu-miR-758-3p, mmu-let-7b-5p, mmu-mir-132, mmu-miR-541-5p, mmu-miR-140-5p, mmu-miR-128-3p, mmu-miR-29a-3p, mmu-mir-483, mmu-miR-27a-3p, mmu-miR-200a-3p, mmu-miR-101a-3p, mmu-mir-10a, mmu-miR-363-3p, mmu-miR-2861,
mmu-miR-15a-5p, mmu-miR-9-5p, mmu-miR-30c-5p, mmu-miR-298-5p, mmu-miR-190a-5p, mmu-miR-503-5p, mmu-miR-324-3p, mmu-miR-135a-5p, mmu-miR-20a-5p, mmu-miR-206-3p, mmu-mir-137, mmu-miR-136-5p, mmu-miR-351-5p, mmu-miR-199a-5p, mmu-miR-203-3p, mmu-miR-132-3p, mmu-miR-18a-5p, mmu-miR-30e-5p, mmu-miR-26a-5p, mmu-miR-23b-3p, mmu-miR-34a-5p, mmu-miR-133a-3p, mmu-miR-200c-3p, mmu-miR-470-5p, mmu-miR-27b-3p,
mmu-miR-25-3p, mmu-miR-30a-5p, mmu-miR-93-5p, mmu-miR-19b-3p, mmu-miR-126a-5p, mmu-miR-362-5p, mmu-miR-210-3p, mmu-miR-217-5p, mmu-miR-24-3p, mmu-miR-219a-5p, mmu-miR-223-3p, mmu-miR-31-5p, mmu-miR-205-5p, mmu-miR-10a-5p, mmu-miR-471-5p, mmu-miR-214-3p, mmu-miR-23a-3p, mmu-miR-7b-5p, mmu-miR-301b-3p, mmu-miR-429-3p, mmu-miR-449a-5p, mmu-miR-34c-5p, mmu-miR-155-5p, mmu-miR-130a-3p, mmu-miR-335-5p,
mmu-miR-92a-3p, mmu-miR-218-5p, mmu-miR-126a-3p

microRNA set: GO0045892 negative regulation of transcription dna dependent
